Organism: Homo sapiens
Source: Enrichr library GeDiPNet 2023
Set type: genes associated with a disease
Resource: http://gedipnet.bicnirrh.res.in/

Genes (943):
ABCA1, ABCA10, ABCA12, ABCA13, ABCA3, ABCA4, ABCA5, ABCA6, ABCA8, ABCA9, ABCB1, ABCB10, ABCB11, ABCB4, ABCB5, ABCB6, ABCC1, ABCC13, ABCC2, ABCC3, ABCC4, ABCC5, ABCC6, ABCC8, ABCD2,
ABCD3, ABCD4, ABCE1, ABCG1, ABCG2, ACACA, ACAP1, ACIN1, ACKR3, ACOXL, ACSL4, ACSL5, ACTL9, ACTR1B, ACTRT3, ADAM19, ADAM29, ADAMTS15, ADAMTS18, ADAMTSL3, ADARB2, ADCY8, ADH1B, ADORA1, ADORA3,
AGTPBP1, AKAP12, AKAP3, AKAP6, AKAP9, AKR1B10, AKT1, AKT2, ALDH1L1, ALDH2, AMACR, AMDHD2, AMER2, AMPD1, AMTN, AMZ2P1, ANAPC4, ANK2, ANP32A, APC, APC2, APOB, ARAF, ARAP3, ARFGEF1,
ARHGEF1, ARHGEF10L, ARID1A, ARNT, ASAP3, ATAD1, ATF1, ATG5, ATM, ATP11C, ATP6V1E1, ATP7B, ATXN2, AURKA, AXIN1, AXIN2, B4GALNT2, B9D2, BAALC, BAALC-AS1, BABAM1, BARD1, BAX, BCAS2, BCL10,
BCL11B, BCL2, BICC1, BIRC5, BMP2, BMP4, BMP5, BMP6, BMPR1A, BOC, BOLL, BPIFB2, BRAF, BRCA2, BRF1, BRINP1, BRIP1, BTBD9, BUB1, BUB1B, C11orf65, C12orf76, C1orf21, C8orf34, CABLES1,
CABLES2, CABYR, CACNB1, CACNB2, CACUL1, CAD, CALCOCO2, CALR, CAMK2B, CAMKK2, CAMKV, CAMSAP2, CAPN10, CAPN6, CASC8, CASP8, CATSPERT, CBFA2T3, CBLN2, CBX5, CCAR1, CCAT2, CCDC62, CCDC93, CCDC9B,
CCNB3, CCND1, CCND2, CCND2-AS1, CD109, CD226, CD248, CD300E, CD44, CD46, CD9, CD93, CDC14A, CDC42BPB, CDH1, CDH22, CDH3, CDH5, CDH7, CDK12, CDK8, CDKL5, CDKN1B, CDKN2B-AS1, CDO1,
CEBPA-DT, CENPH, CFAP44, CFAP77, CFTR, CHD1, CHD5, CHEK2, CHL1, CHRDL2, CHST8, CINP, CLEC3A, CLSTN2, CLSTN3, CNKSR2, CNPPD1, CNTN1, CNTN4, COL3A1, COL4A2, COL4A6, COL7A1, COLCA1, CORO1B,
CORO2B, CPAMD8, CPE, CPO, CRTC3, CRTC3-AS1, CSE1L, CSF2, CSMD3, CSNK1A1L, CSRNP3, CTBP1, CTNNA1, CTNNB1, CTNND2, CTSH, CUBN, CUX1, CXCL8, CYB5D2, CYP17A1, CYP1A2, CYP1B1, CYP2A6, CYREN,
DACT1, DAPK3, DCBLD1, DCC, DCHS1, DCLK1, DCLK3, DDIT3, DEFA4, DENND5B, DHFR, DHRS2, DIP2B, DIP2C, DLC1, DLG3, DMD, DMKN, DMRTA1, DNAH3, DNAH8, DNALI1, DNASE1L3, DOCK3, DONSON,
DPAGT1, DPEP1, DPYD, DPYSL2, DRC8, DRG1, DSCAML1, DSEL, DSTN, DUSP21, ECT2L, EDA, EDN1, EDRF1, EEF2K, EFEMP1, EFS, EGFR, EIF3H, EIF4ENIF1, EIF4G1, ELOA2, ELOVL5, EML2, EP300,
EP300-AS1, EPCAM, EPHA1, EPHA3, EPHA5, EPHA7, EPHB6, EPHX1, ERAP1, ERBB2, ERBB4, ERCC2, ERCC6, ERGIC3, ERI2, ERICH1, ESR2, ETAA1, ETFDH, ETV1, ETV6, EVC2, EVL, EXO1, EXOC4,
EXT2, EYA4, F5, FADS1, FADS2, FAM110B, FAM182A, FAM193A, FAN1, FANCC, FANCE, FANCG, FAT1, FBLN2, FBN2, FBXL2, FBXO11, FBXO30, FBXW7, FCN1, FCN2, FEN1, FERD3L, FGFR2, FGFR3,
FHL3, FKBP5, FLCN, FLNC, FMN1, FN1, FOLH1, FOXH1, FOXL2, FPGS, FRMPD2, FRY, FSBP, FSTL5, FZD4, GABPB1, GABRA6, GALNS, GALNT12, GAPDH, GARRE1, GATA3, GATA4, GATA5, GBA1LP,
GDAP1L1, GFI1B, GGH, GHRHR, GJD4, GLI3, GMCL2, GNAS, GNB4, GNB5, GNG12, GPATCH1, GPNMB, GPR143, GPR35, GPR87, GPX4, GREM1, GRID1, GRID2, GRIK3, GRIN2A, GRK2, GRM1, GSE1,
GSTM1, GSTM3, GTF2B, GUCY1A2, GUCY2C, H1-4, H1-5, H2BC14, HAPLN1, HAT1, HDC, HERC2, HHIP, HIVEP3, HK3, HLA-B, HLA-F, HNF1B, HOXC9, HOXD1, HOXD9, HPS3, HR, HRAS, HRH1,
HSPA12A, HTR3C, HTR5A, ICAM5, IDH1, IFNA1, IFNA2, IGF2, IGFBP3, IGSF21, IL6ST, ING4, INTS13, IQUB, IRS4, ISLR, ITPRID1, JAKMIP1, JAKMIP2, JPH3, KALRN, KCNA10, KCNB2, KCND3, KCNH1,
KCNH4, KCNIP4, KCNQ5, KDF1, KDM2A, KDM6A, KDR, KIT, KL, KLF2, KLF5, KLHL27, KMT2C, KRAS, KRT20, KRT73, KRT8, KRTAP10-8, L1TD1, LAMA1, LAMA5, LAMB3, LAMC1, LAS1L, LDB1,
LEF1, LGR5, LGR6, LIFR, LIG1, LIG3, LIMA1, LINC00446, LINC00511, LINC00673, LINC01121, LINC01173, LINC01475, LINC01500, LINC01708, LINC01917, LINC02264, LMNB2, LMO7, LONRF2, LPAR1, LPIN1, LRIG1, LRP1, LRP1-AS,
LRP2, LRRC3B, LRRC4, LRRC47, LSAMP, LY96, LZTS2, MACF1, MAF, MAMSTR, MAP1B, MAP2, MAP2K1, MAP2K4, MAP2K7, MAP3K15, MAPK9, MARK4, MATK, MCC, MCF2L2, MCM3AP, MCRS1, MDM2, MET,
MFF, MFN1, MIR106B, MIR1271, MIR1273C, MIR130B, MIR26B, MIR93, MKI67, MKRN3, MLF2, MLH1, MLH3, MMP1, MMP11, MMP2, MMRN2, MPO, MPRIP, MS4A5, MSH2, MSH3, MSH6, MST1, MT-CO1,
MT-CO2, MT-CYB, MT-ND4L, MTDH, MTHFD1L, MTHFR, MTRR, MTX1, MUTYH, MYC, MYLK3, MYNN, MYO16, MYO1B, MYOT, MYRF, MZF1, MZF1-AS1, NAMPT, NCAPG, NCDN, NCR1, NDST3, NDUFA1, NEK10,
NEK11, NEK4, NELL1, NEURL1, NF1, NFATC1, NFE2L2, NFKBIZ, NID1, NLGN4X, NLRP8, NME1, NME2, NODAL, NOS1, NOTCH4, NPAP1, NPBWR2, NQO1, NR3C2, NR4A2, NRAS, NRCAM, NRK, NT5C,
NTHL1, NTNG1, NTRK1, NUSAP1, NXN, OBI1-AS1, OBSCN, ODAM, ODC1, OLFM2, OMA1, OR1E2, OR1J2, OSBP, OTOP2, OVGP1, P2RX7, P2RY14, PAIP2, PAK3, PAK5, PAK6, PALB2, PAN2, PANK4,
PARP1, PARP8, PAX8, PBX4, PCAT1, PCDH11X, PCNX1, PCSK2, PDGFD, PDGFRL, PDILT, PDZRN4, PEG3, PER1, PEX5L, PGM1, PHETA1, PHIP, PHKG1, PIGO, PIGU, PIK3CA, PIK3R1, PIK3R5, PIM1,
PITX1-AS1, PKHD1, PKN1, PKNOX1, PLA2G2A, PLCH1, PLEKHG6, PLPPR2, PMM2, PMS1, PMS2, PNKD, POLD1, POLD3, POLE, POSTN, POU2AF2, POU2AF3, POU5F1B, PPARG, PPM1E, PPM1F, PPOX, PPP1R14A, PPP1R21,
PPP2R1B, PQBP1, PREX1, PREX2, PRG2, PRIMA1, PRKCA, PRKCB, PRKCE, PRKCH, PRKCQ, PRKCZ, PRKD1, PRKDC, PRKG2, PROM1, PROS1, PRPS1, PRSS1, PSMA2, PSMC5, PTEN, PTGS2, PTK7, PTPRD,
PTPRJ, PTPRN2, PTPRS, PTPRT, PTPRU, PUS10, PYCARD, PZP, QKI, RAB38, RAB5C, RAD21, RAD51B, RAD51D, RAD54B, RALGDS, RALY, RARB, RASAL2, RASGRF2, RASL11A, RASSF2, RB1, RBM10, RBP3,
RCN1, RELCH, RET, RETREG3, REV3L, RHEB, RHPN2, RIC3, RIPK1, RIPOR3, RNF182, RNF4, RNF43, RNGTT, RNPEPL1, ROR1, ROR2, ROS1, RPAP1, RPL6, RPS20, RPS6KA2, RPS6KB1, RRM2, RTEL1,
RTEL1-TNFRSF6B, RTKN2, RTN4, RUNX1T1, SACS, SALL3, SATB2, SBF2, SCAF8, SCG5, SCN3B, SCNN1B, SCNN1G, SDCBP2, SDF4, SELENBP1, SELENOP, SEMA4A, SERPINB5, SESN2, SETBP1, SETD4, SF3A1, SFRP1, SFRP2,
SFRP4, SFRP5, SFXN1, SH2B3, SH3TC1, SHANK1, SHROOM2, SIGLEC7, SKIC2, SLC11A2, SLC12A5, SLC19A1, SLC1A7, SLC22A15, SLC22A16, SLC22A3, SLC22A9, SLC25A26, SLC26A10P, SLC29A1, SLC33A1, SLC44A4, SLC60A2, SLC66A2, SLC6A18,
SLCO1A2, SLCO1B3, SLCO2A1, SMAD2, SMAD3, SMAD4, SMAD6, SMAD7, SMAD9, SMARCA4, SMTN, SNRNP200, SNRPB2, SNX8, SOD2, SORL1, SOX17, SPACA7, SPAG17, SPARC, SPIN3, SPNS3, SPSB2, SPTBN2, SRC,
SRSF6, ST8SIA4, STAM, STARD8, STK11, STK32C, STK40, STRAP, STS, SULT2B1, SYMPK, SYNE1, SYT9, TAF1, TANC1, TBCK, TBK1, TBL1XR1, TBX1, TBX22, TBX3, TCERG1L, TCF3, TCF4, TCF7L2,
TCN2, TCOF1, TDP2, TENM1, TENM3-AS1, TET2, TFEB, TFEC, TFG, TFPI2, TFRC, TGFB1, TGFBR1, TGFBR2, TGM2, TIAM1, TK1, TLR2, TLR4, TLR9, TMBIM1, TMEM140, TMEM164, TMEM220-AS1, TMEM238L,
TMEM258, TMTC1, TNF, TNFRSF9, TNFSF10, TNFSF13, TNNI3K, TNS1, TNS3, TNS4, TOMM40L, TOX2, TP53, TP53TG1, TP63, TPX2, TRAF3IP3, TRIM28, TRPC6, TRPM7, TRRAP, TSKS, TSPEAR, TTC22, TTLL10,
TTLL3, TTN, TUBA1C, TUBB2A, TXNRD1, TYK2, TYMP, TYMS, UBR5, UGT3A2, UHRF2, UMPS, UNC13B, UNG, UQCRC2, USHBP1, UTP23, VPS13A, VPS18, VRTN, VSTM4, VTI1A, VWA2, WAC, WDR49,
WIF1, WNK1, WNT16, WNT8B, WRN, WWOX, XAF1, XRCC1, XRCC4, YAP1, ZBTB20, ZBTB8B, ZDHHC2, ZDHHC7, ZEB2, ZFP36L2, ZKSCAN3, ZMIZ1, ZMIZ1-AS1, ZMYM4, ZNF155, ZNF217, ZNF232, ZNF292, ZNF385D,
ZNF43, ZNF432, ZNF442, ZNF471, ZNF480, ZNF540, ZNF560, ZNF569, ZNF572, ZNF624, ZNF804A, ZNF827, ZNHIT1, ZNHIT6, ZNRF3, ZSCAN16, ZSCAN5A, ZZZ3

Gene set: Colorectal Cancer
